TG(20:1(11Z)/20:5(5Z,8Z,11Z,14Z,17Z)/18:4(6Z,9Z,12Z,15Z))
Homo sapiens, Harmonizome dataset HMDB Metabolites of Enzymes

Link: http://www.hmdb.ca/metabolites/HMDB50807
Set type: metabolite
Association: protein-metabolite associations by manual literature curation
Measurement: association by literature curation

Genes (34):
LIPE, LIPF, APOB, PNLIPRP2, APOC3, CD36, MTTP, CETP, MGLL, LIPC, PLB1, P4HB, LIPG, CPT2, CEL, DGAT2, PNLIP, LIPA, PNPLA4, CPT1A, DGAT1, CES1, CPT1B, MOGAT3, PNLIPRP1,
PNPLA3, SLC27A1, APOA1, APOA5, APOA4, APOE, LPL, MOGAT1, MOGAT2
